Gene set: disease of metabolism
Species: Homo sapiens
Database: Harmonizome dataset DISEASES Experimental Gene-Disease Association Evidence Scores
Description: A disease that involving errors in metabolic processes of building or degradation of molecules. (Human Disease Ontology, DOID_0014667)
Set type: disease
Association: gene-disease associations by integrating evidence from experimental studies
Measurement: genetic association by data aggregation from genome-wide association and other genetic association studies

Genes (876):
BCHE, GC, SGPP1, SPC25, G6PC2, HLA-DRB1, HLA-DQA1, ST13P5, HPS5, ASCL2, CELSR2, ZBTB38, SERPINA12, RSBN1, IL2RA, SH2B3, GDF5, APOC1, ZPR1, LDLR, ABO, CDK6, RNLS, PCSK7, CETP,
NADSYN1, CERS4, FN3KRP, NOTCH4, H2BC7, HK1, PRRC2A, LY6G6C, MPIG6B, BAG6, GPANK1, PKD1L2, DLEU1, LIPC, AMZ1, MTMR11, VWA7, LCORL, BDNF, LDHA, DNAJC27, GPRC5B, NEU1, ADGRG6, SH2B1,
ABCG8, MAEA, ERBB3, TFAP2B, SLC30A8, CYP2R1, TNXB, ADIPOQ, ATF6B, ADAMTSL3, HLA-DOB, RPS17P5, ATP10D, RFC4, MAP2K5, LINC02875, EIF4A2, PRKG2, ABI2, IKZF4, HSPA1L, ABCB11, NRXN3, PIGC, ITPR2,
BMP6, PSMB9, WHR1, SLC44A4, APOM, MUCL3, DDX39B, SKIC2, CENPW, C6orf15, C6orf47, RNF5, HLA-B, EHMT2, HECTD4, TBX15, CLEC16A, TF, NPR3, NAA25, MTMR3, HORMAD2, PCSK5, FNDC3B, HOXC13,
RNPEP, ACAN, CTLA4, MRPL33, EIF6, ALPL, HHEX, FUT2, HFE, BCL11A, CTRB1, CTSH, CRY2, HMGA1, MFAP2, CABLES1, ACAA2, FRS2, SPTLC3, PXMP4, PTPN2, TCF7L2, ARAP1, ETV5, CSH2,
GIPR, GALNT10, JAZF1, SNHG32, ATAD5, ADCY3, RBM17, RPP21, CENPO, ABHD16A, POC5, SLC39A8, COLGALT2, NFKBIL1, MUC21, LTA, TUBB, AGPAT1, L3MBTL3, RYBP, BLTP1, LEPR, GSDMB, FADS3, C14orf39,
ILRUN, NUTF2, MTNR1B, PTPN22, LSM2, PPP1R11, GHSR, ZC3H4, ZNF367, DOT1L, DPYSL5, MTCH2, RFT1, BRD2, ABCF1, NCR3, IER3, CILP2, MADD, HMGCR, SLC22A4, HLA-C, LIN28B-AS1, IGFBP4, EPB41L1,
C2CD4A, CCDC91, PTPRJ, DNM3, ANKS1A, GNAT2, TRIM66, NFATC4, TIMD4, SIRPG, TRIM26, CDKAL1, FITM2, FCRL3, MLXIPL, PRRT1, HLA-DMA, ARPIN, FOXA2, IFIH1, TAP1, CD69, ETV6, PRKD2, ZNRF3,
FPGT, POLR1H, NBPF3, PSORS1C1, GCC1, LY6G5B, SUPT3H, LMO7, PCIF1, SOCS2, TRIM31, SLC2A2, CAMK2B, TMPRSS6, NFE2L3, MEG3, LRP1B, PSMB8, FTO, KCTD10, APOB, TRIM40, TYK2, BCKDHB, FUBP3,
LTBP1, LARP6, LY6G6F, PCSK1, PRC1, NCKAP5L, LINGO2, EDC4, PAX4, PDS5B, ZFAND3, H6PD, KCNMA1, DUSP9, HLA-E, TTC39B, SMIM23, OR5V1, ADCY5, HNF4G, ESR1, NISCH, PPP1R18, PDX1, IGF2BP3,
ABCA1, KIAA2013, PHYHIPL, ADAMTS17, BUD13, HNF4A, RSPO3, PITX1, HHIP, THADA, TP53INP1, SRPRB, SMARCE1, IGF1, KLF9, TRIM13, NR1H3, KCNJ11, NDUFAF6, IL10, RSRC1, KNG1, OR2H1, CPEB4, FADS1,
MC4R, ZMIZ1, FANCL, PSMC3, HLA-DPB1, CCNQ, HLA-DPB2, OLFM4, SCMH1, SPTA1, H3C10, SGSM2, KCTD15, TH, STK33, SRR, C11orf65, SDR16C5, PROX1, LOC399716, RASGRP1, PPM1B, HOXB5, HLA-J, AHCYL2,
DYM, OAS1, HLA-DOA, SKAP2, CAST, ATP11AUN, PDGFC, KLHL1, HLA-DPA1, LOXL1, GRK5, RING1, CHL1, RABEP2, MADCAM1, LAMA1, GAB3, DLL1, MSRA, SLC17A3, PAX5, XKR6, GP2, CD226, RAB11B,
WFS1, CDC123, H2BC11, ANK1, HS6ST3, SEC16B, NUPR1, TOMM40, HMG20A, CTBP1-DT, KCNK16, AKAP19, GOPC, SGCG, TET2, SUGP1, AIF1, GABBR2, MSMO1, MICB, OR4S1, OASL, LY6G5C, POU5F1, HNF1A,
MAS1L, SLC30A10, ZMAT4, COL1A2, DCBLD1, RPTOR, SPMIP9, CDC42EP3, NMUR1, ZFP64, LINC02869, ARL15, NPRL3, NUDT3, COBLL1, SDHAF4, ZZZ3, ST6GAL1, CHCHD2P9, DIS3L2, VPS26A, COBL, GCKR, PPP4R3B, PPP2R2A,
NOTCH2, ADCY9, BLTP3A, C2CD4B, NCAM2, GALNT2, ZNF311, FER, ZNF438, MRPS22, H2BC15, EFR3B, MMUT, BTN1A1, FZD3, OR2Y1, TMEM163, CD36, FIGN, GRB10, ASAH1, PSRC1, PEPD, ADRA2A, BCDIN3D,
IGFBP5, UBASH3A, PKHD1, DNAH10, DOCK4, VPS13C, LMX1B, KCNQ1, MTAP, GCK, CHD2, CCK, C1QTNF6, SMARCAD1, TTC21B, NOG, SNX7, SYN2, GDAP1, IGF2, INHBB, LMO1, IGF2-AS, PPARG, UMOD,
AHI1, ADAMTS9, SLC9B2, DCD, INS, RREB1, THSD4, PIGF, CARMIL1, DOCK7, NPC1, ARG1, SS18, EFEMP1, PPARGC1B, TBCE, SLC39A10, DSG1, FADS2, PCNX2, TAF4B, TNFRSF11B, CXCR4, HMGA2, PGM1,
ARHGAP15, NFE2L1, SOX6, SNX29, IL2, DNAH2, SLC17A1, AKAP6, TANK, SEC61G, STC1, ZSWIM3, BACH2, CAMTA1, LARGE1, TMEM258, AP3B1, CADPS, IGF2BP2, ZNF169, DARS2, FABP12, SULF1, LHFPL3, PCDH9,
TMEFF2, PCNX1, RORA, CETN3, GLIS3, SASH1, TTC28, KCNE4, FOSL2, ZNF568, TSHR, HPSE2, ADAD2, ZNF248, IDE, AZIN1, CMYA5, QPCTL, EDIL3, EML6, MTIF3, NEGR1, ROPN1L, DTX1, SYT1,
ANAPC4, ITPR3, SLC7A10, PCBP3, ALPK1, MAD2L2, EPHB1, SV2C, NR1I3, ZBTB20, ADAMTS20, NKAIN2, TSPAN8, PTBP2, NR3C2, KCND3, CLN8, NALF1, HLA-DQA2, NTM, SLC31A2, ENG, ATP2A1, CUBN, COX6A1,
SPRY2, RPS12, RBM38, SH3BGRL2, TMEM212, SORCS2, SFRP2, MICA, EIF2B5, KDM2B, TCN1, DARS1, CDH12, JMJD1C, WDR49, CCN4, PRKD1, BTG1, CAMK1G, CADM2, CEP120, RBM26, PDE1C, RHOU, UBL4B,
KIF11, TP73, HAPLN1, KCNK2, KLHL13, MAP1A, PDE10A, GABRG3, ZNF385D, FAIM2, DTX2P1-UPK3BP1-PMS2P11, SLC39A11, DELEC1, FOXP1, HNF1B, LPAR3, RBMS1, ANKS1B, KCNU1, SORBS2, IL2RB, ADRB1, FSTL5, TEDDM1, KCNH5,
ANKRD19P, LUZP2, GALNT18, CYP20A1, ZPBP2, MPHOSPH6, PBX1, HOXB1, RBM19, TLE1, PRKCQ, FGF4, TNP2, STOML3, LPP, PPP2R2C, EIF4E3, PLAC9, EPHA4, ZBTB16, FAM174B, TRPM3, SPATA31B1P, HERPUD1, BAZ1B,
SAMD13, LIN7C, AMPD3, NSUN2, EXOC4, THSD7B, CACNA1D, ZPLD1, PLSCR5, VPS18, PCDHA1, PALM2AKAP2, SNX10, CEP112, PDE4B, HFM1, C1GALT1, RPS29, CACNA1C, DUSP29, IL1RAP, SLCO3A1, FBN2, TBC1D21, LRRFIP1,
EYA2, PSAT1, KLHL36, CDK17, HDAC9, KLHL42, LIMK2, SCARB2, RARB, TBXT, AKR1E2, LCT, VEGFA, MARCHF6, COL21A1, TAL2, CCBE1, ANO3, DKK3, ANKDD1B, GPC6, HUNK, TGFBR3, MDFIC, BICD1,
NTN1, GAS1, MAPK6P1, ADCY2, MEX3B, SNURF, ZFPM2, NCOA1, TRIM38, PKP1, MAP3K1, ANXA11, CACNG2, SYK, POU5F1B, KDM4C, PTCHD3, SLC22A8, ZNF350, SHROOM2, TCERG1L, GNPDA2, RGS6, ARID1B, SERTAD2,
PTGFRN, PTH1R, ACHE, MED13L, PTPDC1, FASTKD2, MAGI2, LONRF2, ZFAT, OVCH2, REEP3, CDH13, LINC01465, CASR, ASS1P10, SUCLA2, PMS1, TGFBR2, SQOR, POM121L4P, SPECC1, CCNJL, RHBG, HOMER1, SIK3,
SEC23A, SIGLECL1, SACK1B, RFTN1, PRDM5, PALD1, RANBP17, NAALADL2, LPL, PDZD2, SLC15A5, PCDH15, DGKB, PFKP, BPI, ADGRV1, DIRAS2, ADAD1, WDR11, KCNG4, CCDC171, EEF1E1, HDAC4, ST3GAL1, IL25,
TMEM61, BACH1, PKMYT1, IGFBP3, STXBP6, PTTG1, HTR2A, ARHGAP12, SDHAF3, ITPKB, GRHL3, GRIK1, PTPRM, PTPRD, MLN, GPATCH2, AMY1A, BNC2, IL1RAPL2, ADAM12, CFB, AUH, KLHL32, TMEM135, SEZ6L,
PI16, DYRK1A, THEMIS, FAM81A, CTNND2, CACNG3, VPS13A, ALPP, GIT2, OR10J1, MYO3B, TRERF1, TBC1D23, SLC44A3, NMNAT2, CR2, TRUB2, LRATD1, MGAT5, XXYLT1, LHPP, TCEAL2, KCTD8, SLC35B3, LHX8,
SALL3, FAT1, USP12, STAC, RAD23B, PRICKLE2, PEBP4, ZNF664, CHSY3, LIPA, KCNA10, ZDHHC21, IFIT1, NTRK3, SPEF1, CLSTN2, PEX5L, SAP30L, IFITM8P, CHUK, RPS14, MIPEP, CCDC33, SLC19A3, SI,
NRXN1, SHOC1, ANKRD50, GHR, INO80D, SLC10A6, TRAK1, PDSS2, IL1B, MPZ, HCN4, PTEN, ARSB, ZNF239, IL7R, CPVL, STK32C, RNGTT, LINC00523, CAPSL, COL4A1, PAX7, KSR2, ADAMTS14, PRL,
CDK1, ELMO1, PIEZO2, CYB5R2, ENPP2, PCDH17, ICA1, CFAP418, HOXB3, IRX6, DLGAP2, OR7E85P, GRM8, ZNF804B, EYA4, MACROD2, LPIN2, MYCBPAP, CNTN6, KCNC2, RPL6, CNTNAP2, WWOX, RAD51AP2, CCDC92,
ACP7, UNC13B, SMAD6, C8orf48, MARCHF1, TRAFD1, OLIG2, RORB, CRTAC1, SLC35C1, ADAMTS2, PLS1, SCGN, STUM, ZFAND6, CEP162, DSG3, ANTXR2, ZNF608, PTPRR, TSPAN5, ARGLU1, IL1A, ULBP3, KIAA1671,
VAV2
